Factor: ZNF555 (zinc finger protein 555)
Species: Homo sapiens
Database: ChIP-Atlas target genes
Method: ChIP-seq peaks within 1 kb of the transcription start site, averaged over public experiments; at most 1,000 genes are listed

Genes ranked by mean peak score (122):
MTO1, TTC1, RND1, TRIM15, NOL6, MED21, WNT8A, CWC25, LOC112694756, RRN3, ANGPTL6, HEBP2, NCKAP1L, KAT8, ADA, SDC4, SPATS2L, NAPSA, MTFMT, CASC3, LPAR3, CD160, AMDHD1, AGMAT, DPP9,
GALNTL5, RPL36, ARHGEF19, DMD, FRMPD1, STAT6, NLE1, CLPB, ABHD17A, DAGLB, HTR1F, ADAT1, DRC2, SCN3B, COQ10A, IL12RB1, MB, CYP4F11, PTP4A1, FAM240A, SETSIP, CLDN23, MDGA1, SSX7, SEC24C,
TNFRSF12A, ENTPD8, SPMIP10, ACER3, TEX19, BCL9, ATP5MGL, PLA2G7, TCEANC, SPDYE14, SPDYE10, IRX3, BORCS6, POLR2J3, USP17L5, USP17L30, USP17L29, USP17L28, USP17L27, USP17L26, USP17L25, USP17L24, YJU2, NANOGNB, ZNF675,
TRPM6, TMEM98, NDUFA2, IK, OTOA, GBA1, EFCAB9, TYK2, UGGT1, NRSN2, ECE1, STX6, SPACA6, SOX8, MUC4, LMF1, TTC27, CXXC1, SLC25A16, SPRING1, RNFT2, ZMYM3, FAIM, GAGE2C, GAGE2B,
GAGE2A, HOXB13, SAMD4B, ZNF527, RABGAP1L, SELL, TBCCD1, WASF2, COL6A1, SMAP2, CADM4, OBSL1, INHA, NME1-NME2, NME1, IFNAR1, NDUFS7, CA11, SLC6A6, PAXBP1, CHUK, ZNF566
